Organism: Sus scrofa
Source: Gene Ontology annotations
Aspect: biological process
Evidence codes: IBA biological aspect of ancestor

Genes annotated directly (1):
- SLC7A2 (solute carrier family 7 member 2): involved in, IBA

Further genes annotated to more specific terms (1):
SLC25A15

GO term: L-ornithine transmembrane transport
The directed movement of L-ornithine across a membrane.
Identifier: GO:1903352
Parent terms: is a ornithine transport; is a L-alpha-amino acid transmembrane transport
Child terms with annotated genes: mitochondrial L-ornithine transmembrane transport (1)
